Organism: Rattus norvegicus
Source: miEAA, miRBase Seed family mature

microRNAs (1):
- rno-miR-679

microRNA set: AAGGUCU
